Set: Idiopathic pulmonary fibrosis
Species: Homo sapiens
Database: Enrichr library Rare Diseases AutoRIF ARCHS4 Predictions
Set type: genes associated with a disease
Resource: https://amp.pharm.mssm.edu/geneshot/

Genes (200):
SLC43A2, TRIM25, DRAM1, GNAI2, OSCAR, RAB7B, FOSL2, IL1RN, IGF2R, FTL, ZC3H12A, EHD1, UNC93B1, RNASE1, TRAF1, SLC2A6, SEPTIN9, ELL, CEBPB, PFKFB3, STK40, MGAT1, NFKB2, IFI30, HELZ2,
GM2A, WDR1, NUCB1, RELB, FCGRT, BCL3, NINJ1, CXCL16, CD4, MAN2B1, METRNL, TBC1D2B, CTSH, ARHGAP31, TICAM1, PRKCD, IL13RA1, ZDHHC5, ANXA11, STX11, GPR84, IER3, SIGLEC9, GAA, STAT6,
CD14, TCIRG1, ZYX, SOD2, TFE3, HCK, ABCD1, RIPK1, SQOR, SOCS3, MSC, MYO9B, ACSL1, IL1B, HEXB, OGFR, CD274, TNIP1, PLEKHM2, ADORA2A, CTSA, STAB1, CXCL3, ACP5, ATP13A3,
CH507-9B2.1, SRC, CREG1, SNX9, PPARD, MVP, PSAP, MOB3C, SIRPA, ARAP1, LGALS9, MMP19, LGMN, NAGLU, RNF19B, CD68, TRIP10, SLC15A3, TMEM51, EHD4, TYMP, TMBIM1, NPL, MMP9, LAMP1,
RAPGEF1, CD163, ENG, PIM3, ELF4, LASP1, GRINA, AMPD3, SBNO2, ICAM1, PLAUR, SIGLEC1, MMP14, LACTB, CCR5, EHBP1L1, USP12, LILRB2, GAK, IL10RA, CAPG, GRN, NFKB1, C1QC, SPSB1,
FLII, C1QA, SLC16A3, MAPKAPK2, PPP1R18, TNFRSF14, CHPF2, WDR81, LILRB4, DHX58, RAB5C, ACP2, CAPZB, LRP1, FLVCR2, CTSD, PLXND1, PNPLA6, SPHK1, IL27, IFNGR2, ARHGEF2, CTSZ, TPCN1, RAB35,
ARHGEF11, TNFAIP2, TNFRSF1A, GNS, CCR1, CHMP4B, PXDC1, MYH9, CMKLR1, CTSB, PLEKHO2, TSPAN4, CSF1R, PML, CCRL2, PTPN1, ISY1-RAB43, SLAMF7, TPP1, TLN1, TNS3, PILRA, TOM1, NFKBIE, VASP,
SDF4, VSIG4, TMEM127, MAP2K3, TGOLN2, NIPAL4, TNFRSF1B, TGFB1, PI4K2A, EMILIN2, LHFPL2, GRAMD1A, ABCC1, KHNYN, LITAF, IRAK2, PIK3R5, CLCN7, LRP10, CTSL, C3AR1, TLR2, FURIN, PDCD1LG2, CD40
